Phenotype: abnormal blood uric acid level
Species: Mus musculus
Database: Mouse Genome Informatics, Mammalian Phenotype annotations of single-gene genotypes
Description: aberrant concentration in the blood of the final oxidation product of purine catabolism in humans and primates, but which in rodents and most other mammals is normally is further oxidized by uricase to allantoin that is excreted in the urine
Identifier: MP:0008820
Parent terms: is a abnormal blood homeostasis
Child terms with annotated genes: increased blood uric acid level (23); decreased blood uric acid level (13)

Genes whose perturbation gives this phenotype (2):
- Pnma3 (paraneoplastic antigen MA3): Pnma3<em1(IMPC)Rbrc>/Pnma3<em1(IMPC)Rbrc>
- Nlgn3 (neuroligin 3): Nlgn3<em1(IMPC)Rbrc>/Y

Further genes annotated to more specific terms (34):
Nrsn2, Etv6, Pitx3, anx, G6pc1, Asxl1, Phkb, Rgsc1666, Dll1, Rgsc916, Umod, Uox, Slc17a3, Rgsc466, Spart, Wwox, Igk, Mocs2, Slc2a9, Edn2, Jak1, Chd7, Scube3, Brd7, Pxmp2,
Xdh, Mocos, Lepr, Abcg2, Rgsc1662, Hnf1a, Oit3, Urah, Cebpd
